Set: YY1 21170310 ChIP-Seq MESCs Mouse
Species: Mus musculus
Database: Enrichr library ChEA 2022
Study: PMID:21170310
Set type: target genes near binding peaks of a transcription factor in ChIP experiments
Resource: https://maayanlab.cloud/chea3/

Genes (337):
Trpv1, Taf5, Cox10, Cdk12, Dsn1, Exd2, Psmb5, Nfs1, Spaca5, Mrpl21, Nudt4, Tyro3, Smcr8, Actr8, Nlgn1, Hexim1, Socs2, Snurf, Usp33, Ndufs7, Npc1l1, Zfp37, E2f3, Rpl34, Mllt11,
Dpagt1, Hint1, Znhit3, Tmem39a, Rtn4ip1, Exoc7, Ube3b, Lars2, Hemk2, Ndufa3, Zcchc4, Dgkg, Ccdc25, Fam117a, Rpp30, Megf9, Ptrh1, Tyw2, Tmem87b, Zfp64, Ppp1r10, Nrbp1, Slc36a2, Tmed9, Snx11,
Six6, Gng4, Elavl1, S100a1, Tyrp1, Ttc27, Intu, Ech1, Dctn4, Morf4l1, Atf7ip, Zzef1, Daxx, Ube2t, Alg3, Txnl4b, Rabl3, Cxxc1, Eif4enif1, Maml2, Myd88, Mrps15, Plod3, Mtx3, Usp29,
Mrps14, Rps16, Use1, Nup35, Cdkn2d, Urm1, Map1lc3b, Ptbp1, Tnfaip8, Uqcrb, Eepd1, Zbed6, Rxrb, Aco2, Pdgfb, Actb, N4bp1, Zfp42, Gramd1b, Fig4, Tsc1, Dpy19l2, Akap3, Nagpa, Klhdc10,
U2af2, Sp3, Snap25, Tspyl5, Camta2, Atp8b1, Sec23ip, Atp6v0a1, Gap43, Cog4, Zbtb17, Ahi1, Cr2, Dhps, Txndc15, Cd109, Dcx, Dr1, Mcm5, Ddx47, Dohh, Eif2b5, Oxa1l, Cryz, Fpgs,
Actr3b, Thra, Spdya, Snrnp35, Chd2, Mynn, Mtf2, Tmed10, Osbpl11, Fkbp6, Rpl4, Itpr1, Gtf3c6, Nfe2l1, Thbs3, Rab30, P4ha2, Prr14, Map3k5, Stx12, Sec24a, Usf1, Narf, Fgfr4, Creld2,
Tnrc6b, Plcb3, Nsun7, Sp1, Sp140, Lemd2, Gpatch4, Exosc2, Gabrp, Rpl18, Sec23b, Sec14l2, Hsf1, Clip1, Mrps18a, Dnajc11, Caprin1, Caprin2, Sin3a, Ino80b, Gk5, Ccdc117, Itln1, Phf13, Thap1,
Mrps7, Ufc1, Crtac1, Fam174b, Sirt2, Mfsd11, Prrt2, Wdr48, Cd244a, Kctd16, Pdss2, Pds5b, Yars2, Fbxo42, Tet1, Tmem101, Mrpl36, Kdm3a, Tcp1, Krt86, Rpf1, Prpf3, Ngdn, Katnb1, Ap2b1,
Vps11, Ing4, Chfr, Scyl3, Sh3bp5l, Lrrc41, Psmd7, Prkcsh, Cyb5rl, Kptn, Mospd3, Sall2, Ik, Aars2, Fbxl19, Drc12, Cenpl, Gal3st3, Wdr46, Ndufa6, Prpf38b, Phb2, Pcbp1, Spryd4, Shoc2,
Dedd, Fnbp4, Nuf2, Cnpy4, Mrpl11, Adamts4, Ehd3, Clpb, Sars2, Cpeb4, Apoa2, Nmt1, Rpusd4, Smyd5, Eif3b, Ndufb5, Ywhaz, Grin2d, Brsk1, Saal1, Ptma, Naca, Nsmce4a, Hoxa1, Tmem134,
Fars2, Mrpl19, Rpn1, Nr1d1, Tm9sf4, Rrm1, Slc5a8, Zcwpw1, Zbtb40, Sbk2, Pik3c3, Fuz, Tor1aip1, Snw1, Rrp15, Atp13a1, Nr3c1, Uba52, Vps16, Sdf4, Clic6, Rpl13a, Card9, Fem1a, Cenpb,
Ccdc142, Psmc5, Gpn1, Chchd2, Cstf2t, Slc25a26, Rptor, Ndufa8, Nfatc2ip, Ndufb8, Eef1e1, Immt, Set, Axin2, Bak1, Fbxo36, Fzd8, Gpatch3, Ier2, Tssk6, Uqcrc1, Pcif1, Mkrn1, Senp3, Ephb4,
Pick1, Prpsap1, Rbm14, Acp2, Wdr18, Celf5, Sema4a, Mdga1, Tab1, Npm1, Slc39a9, Gng3, Farsa, Calm1, Gab1, Bnip1, Carns1, Frat1, Capn8, Akt1s1, Ccdc124, Kdm5c, Scnn1g, Mrps27, Sfi1,
Pnpla6, Rpa2, Ncoa1, Coq9, Mrps11, Gtf2ird2, Rps27, Cep250, B3gnt2, Ube2n, Bad, Cylc2
